retinal binding
Drosophila melanogaster, Gene Ontology annotations

Binding to retinal, one of the forms of vitamin A. Retinal plays an important role in the visual process in most vertebrates, combining with opsins to form visual pigments in the retina.

Identifier: GO:0016918
Synonyms: retinaldehyde binding
Parent terms: is a retinoid binding; is a vitamin binding
Aspect: molecular function
Evidence codes: ISS sequence or structural similarity

Genes annotated directly (2):
- CG5958 (uncharacterized protein): enables, ISS
- Cralbp (Cellular retinaldehyde binding protein): enables, ISS
